Transcription factor: ZNF182 (zinc finger protein 182)
Species: Homo sapiens
Database: ChEA3, Enrichr query co-occurrence library
Content: the 300 genes that most often appear with the factor in gene lists submitted for enrichment analysis

Co-occurring genes (299):
COLEC11 OGT EGR1 NCOA3 ATRX CHD6 DMTF1 PDPK1 TTC14 BHLHE40 PNISR LUC7L3 CTDSP2 THOC2 CREBRF PCMTD1 MBTD1 HOOK2 BTG2 ARID4B ZNF292 TIA1 ATOSA HOOK1 BAZ2B
JMJD1C SAMD9L ANKRD12 LRIG1 PHIP KLHL24 PXDN ZMAT1 NKTR RFX7 CLK4 PRP4K NFAT5 SH3BGRL DDIT4 DDR2 SERPINB8 ARMCX3 HOOK3 STAG2 ZNF638 TET2 ZNF260 ARID5B LCOR
BCLAF1 ITM2C TXNIP FZD9 SLC25A36 DPYSL2 CHIC1 RSF1 WSB1 G2E3 ARRDC3 MTF2 INTS6L ROCK1 HHAT RB1CC1 FCHO2 SMC4 CREB1 TMEM106B ZFP62 HSP90AA1 PCMTD2 FOS CADPS2
MTUS1 XK AURKB BBX PHF3 ARID4A TOP2B ZC3H6 ABCA1 MBD1 BPTF ZBTB20 DST MDM4 NFIA RBM39 SREK1 PTP4A3 SESN1 RBM26 ATF3 PTBP2 CHD9 CUL4B RFX3
STAT1 QSER1 MCM2 INSL6 NIPBL PRKCSH MALAT1 BACH2 CEP70 ZMYM2 MGAM ESCO1 CELF2 HLTF RNPC3 SMARCA1 FANCA PLCB4 JUN YPEL2 MYSM1 NLRP6 RBM25 RRM2B PARP14
UBN2 CWF19L2 CCDC88A PNN TCF7L2 HNRNPU POLR1B DMD CEP290 ARHGAP5 SENP7 CCNT2 PSD3 ZNF711 HECA ANK3 SOCS2 KMT2E FAM76B VPS13A CSPP1 MYC DMXL1 MRTFA PCDHB16
RPS6KA3 PRPF39 SLC38A2 SF3B1 DHRS3 SHPRH ZFC3H1 SELENOP PFKFB3 SYTL2 TRPS1 PHF20L1 PAXBP1 IL6ST NABP1 CHEK2 CITED2 ZMYM5 CELSR1 DUSP12 GPCPD1 ELOVL6 LPAR1 ID2 CCDC66
ARHGAP12 IFIT2 IFIT3 ZMYND8 GBP2 RUNX1T1 XIAP IRF9 SMIM29 BOD1L1 CXXC1 NEK1 ATM STMN1 ZBTB38 TSC22D3 BRWD3 ATAD2B CD2AP NR4A1 TRPM7 PIGU DDX60 TCP11L2 SOX4
KAT6B BCL6 TNIK ID3 SLF2 PPIG ZMYM6 AKAP9 KDM7A NAV2 IRS2 ATP11C DYNLT3 DUSP6 MAP3K1 LPAR6 OXR1 PDCD4 JUNB ST8SIA4 MYEF2 SMARCAD1 REV3L KLF9 MAFB
ZRANB2 MACF1 PSIP1 DLEC1 KCNH4 FBXO32 DDX17 CDC42EP3 ISG20 NBEAL1 DNPEP BMPR2 ZBTB41 PHF21A ZFX REPS2 RLIM ETAA1 HBP1 FILIP1L NREP CDKN1A GDF15 PBX1 ZEB2
NRP1 SGK1 FADS1 TSC22D1 ZBTB44 PLPPR3 SOCS3 SCAI FNBP4 RIGI PKN1 RORA XRN1 NR1D2 SMC3 CDKN1B PDK4 SMG1 POLR1G GOLGB1 GCNT1 RGS2 SLC7A11 KMT2C ASNS
RBM41 LPP DZIP3 SRSF11 ZNF462 NFIB CHD2 MBTPS2 UPF3B EEA1 UTRN AHR VCAN VEGFA EFNA2 RO60 TOP1 ATP7A SRSF5 JMY N4BP2 TPR GLUL ID1
